# r5 part of basointermediate reticular formation

Organism: Mus musculus (genes given as human orthologs)
Source: Harmonizome dataset Allen Brain Atlas Adult Mouse Brain Tissue Gene Expression Profiles
Set type: tissue
Association: gene-tissue associations by differential expression of gene across tissues
Measurement: gene expression by in situ hybridization

High expression (639):
TOM1L2, CALHM4, PLXNA3, TGFB1I1, TLL1, TBXAS1, PILRB, NEUROD4, ACADM, CLCN2, MRPL35, TMPRSS12, NODAL, REL, PKMYT1, DCP1B, RHAG, RHOJ, USP39, PLAC8, ALDH1A3, FAM228B, FANCD2OS, ZNF18, TARM1,
ATP8B1, MTRFR, COQ7, INTS4, TMED1, SAP30L, CFAP107, NAPSA, BCL2, BLMH, PLD1, ZNF780A, ZFP3, SLC38A4, SNRPD3, AKAP7, GSTM1, COA4, PHYKPL, USP49, TGM5, CHAF1A, IFNK, ACBD3, LIN9,
GRK4, WEE1, CCDC8, SKP2, TNFRSF14, GPR37, TRIM8, GALC, ZSCAN29, PRSS22, DIP2C, ADAMDEC1, SLC16A12, RFXANK, PGGHG, ZCWPW1, SORD, PTK6, TM2D2, CAPZA3, MID1, BPIFB1, KRT16, SYCE2, PTCD2,
DOCK5, YES1, LRRC8C, H1-2, METTL21C, KPLCE, IL22RA1, ELAPOR2, FNDC8, TYW3, SRP54, BRCA2, TBX15, ADAMTSL4, APOBR, P4HTM, GZF1, NDUFAF2, ZNF112, MOSPD3, MB, BCL2L1, TMTC3, GLB1, PRKDC,
NMRK1, TM7SF2, RAMAC, ELP3, PRODH2, CLRN3, GKAP1, TAOK2, BBC3, NBEAL2, CPAP, MINDY1, CRYGS, AGR2, PPIP5K2, SNN, ARHGEF1, SIGLEC8, EID3, POLG, ARMCX5, TRAF3, ALX1, SEPTIN4, KCNA3,
BMP8A, CSGALNACT2, BTD, CSRP3, DAZAP2, THRSP, MRPL22, WNT4, TBC1D2B, KAT5, SLIRP, RNF222, PCDHA2, RIGI, SEZ6L2, LEMD3, SPRTN, RP1, CUL4A, DYNLT3, MICALL2, TMEM207, TSKU, CAND2, TUBE1,
PARD6B, ISCA2, TC2N, UCP3, IFNG, RAB30, PRSS42P, APOB, PYCR2, TTF2, ZSCAN30, TMEM127, QPRT, NSRP1, PYCR3, BCAS3, DCK, GTF2E1, HSPG2, CLPX, MBNL1, CAPN15, DENND2C, STYXL2, GGCT,
AGAP3, ZBTB41, YARS1, C16orf86, CSTA, KIF12, SPRYD4, XK, ZNF665, TADA2B, TJP3, TONSL, GALNTL5, FBXO17, DNAJC9, CATSPER2, TFAP2D, PDCD2, PRDM11, INCENP, ARHGAP44, BBS5, G6PC3, CEP162, IMPG1,
MUS81, ADAMTSL2, LYNX1, PHOSPHO2, USP20, BEND3, CDC50B, SMG8, DENND5A, FBXL15, CHRNA1, CPXM1, ZNF398, PGCKA1, RBBP5, GPHA2, RNF224, CRYBG2, MYH14, ELAVL1, MAGEB18, DDX21, ZCCHC17, SLC35B3, YPEL5,
MYO3B, NDUFAB1, RPP40, ATP7B, TRAF7, SLC35H1, NDUFAF5, DIP2B, CPEB2, ACTR5, IGHMBP2, LCORL, IFT122, CPTP, CYP2S1, SLC25A33, FEZ1, CYTL1, ZSWIM7, PNPO, DPM2, CYP7A1, PLLP, NOX3, RAMP2,
TRMT10B, NUDT21, ERMP1, TTC9C, DCAF8, HMX1, SLC35A3, CYP4F2, ATP2A2, DIS3L, RUVBL1, PHOX2A, TFE3, PKD2L1, ZNF174, MGAT4B, TEX36, MOB2, WDR35, AKAP10, ATP5MJ, COG6, SUFU, HSPA4L, PCDHAC1,
SLC39A13, ASPG, ZBTB1, STAT1, SPTSSA, SUPT16H, XTBD1, EFCAB11, ANKRD28, PPY, FBXL7, RTN4IP1, CRYAB, PLAC8L1, PCDHGA3, GGT6, MCM8, TMEM165, TBX21, LRRC49, DISP1, PSMD13, INCA1, RABEP2, ABHD10,
PLAAT5, SAMD15, BARX2, MAP1LC3B, CS, PDZD7, PSMA7, EMC4, NR4A2, PEX16, TTBK1, NHLH1, ORC3, FBXO3, AP1G1, PHAX, ADTRP, SLC25A42, STK3, USP33, CHM, SACK1D, SCAPER, PIK3C2B, AGTR2,
VSTM4, ABHD17A, PLEKHG3, MAP2K6, KDM5D, TMEM17, TRAPPC3, CFAP299, MKRN3, PAQR4, ANGPT4, OR52B2, AGR3, TMEM192, TTC38, PLSCR5, CHCHD1, MDH1B, HPF1, MRGPRF, S1PR4, VSIG1, TMEM147, CFTR, APCS,
BRAT1, FFAR4, GBP2, NUS1, PRRX1, HELZ, FSHB, PBRM1, POLR2A, OASL, RIC3, NCKIPSD, SMC6, TMEM87A, MRPL9, CEP192, WDR89, ZFP30, BCL10, SCN7A, ATP5MG, NR1D2, FAM170B, SOX13, REG1A,
YTHDC2, EPPK1, HS6ST2, UFC1, PIK3CA, STXBP1, TYSND1, PCBD2, IARS2, ERVFRD-1, ONECUT2, PSMA6, SPN, ACTB, SPDL1, ARMCX6, NSUN4, CD164L2, LRRC69, NUDT18, SLC25A17, TBATA, CLEC4D, KLF6, GLRX3,
WNT7B, HMOX1, PCDHB1, OSGEPL1, ZNF622, ORAI1, EPG5, CCDC125, STX18, SPATA32, KRT73, MARCHF10, PLET1, TEX30, SCN10A, C10orf88, CTRC, UROD, RNF128, TRIM36, ZYX, ZNF275, ADAM23, HOGA1, HHATL,
JAM3, NPHS1, GRHL2, EVX1, CLDN12, TXNRD1, FAF2, IL4, ZNHIT6, ANKRD34A, MSGN1, ALKBH2, GRHPR, MRPL37, MUL1, SALL1, ELAC2, REEP5, YIF1A, STK38L, LYPD6B, MYBPHL, SPACA3, IFT22, TFRC,
SLC25A5, DSC2, PSMD5, SRP68, CABP4, DMBT1, SHCBP1, RTN2, TAF7L, GPALPP1, POLR3G, NIPA1, PLBD2, ALOXE3, TTC1, CRBN, INHBB, FAM81B, KRT71, NEK9, SLC1A7, RNF13, S100A16, COPZ2, TPX2,
KIN, HAS3, ADPRM, PRKAA1, CD72, TMEM62, SH3BGRL, GTF3C6, C17orf67, CREBL2, OCM, CCDC89, SLC7A13, DMAC2, SCARB2, AQP11, UTP14C, SGO1, NKPD1, A1BG, UBE2J1, SLC36A1, PHB1, CCDC18, BCAT2,
AKT1S1, LMOD2, WDR20, POC5, NKRF, BIN1, ZC2HC1B, PLP1, CEBPG, ZNF597, MFSD12, GLUL, C9orf43, KCNA2, ADAMTS17, HDHD2, NACC1, SLC2A6, AICDA, PRDM5, BCAR1, KBTBD3, SLC6A9, TTC21B, DAND5,
NT5C3A, RANBP1, PSAPL1, SUN3, FBXO33, FRMD4B, MTIF3, CHEK1, GTSE1, WDR12, HMCES, LCN9, OPTN, ZDHHC12, DDX47, TRIM14, GAB1, TBL1XR1, DDX27, ERCC5, ANKLE1, C9orf72, FGGY, FCF1, SRPRB,
NUDT15, USP50, C16orf78, GPR119, PGM3, PRRG4, PRSS38, AARD, OR10V1, RNASEH2C, FANCA, PPCS, ZNF503, DNTTIP2, ZNF276, SAMD11, ZFYVE9, TMEM143, CCDC137, TMEM45A, RPUSD4, GANC, GSX2, PIGZ, TSTD1,
PSME3IP1, XRRA1, NAF1, DSE, NDST2, COG5, CACTIN, RNF6, LRRC27, CC2D1B, STEAP4, ZNF605, TLX2, HAPLN1, NCF4, FOXJ3, TCEA3, MTF2, ERI1, KIF20A, DCUN1D1, SLC7A1, CA2, ZC3HC1, SMU1,
PNKP, RIDA, KCNH8, EIF5, COX7B, ERICH3, FAM216B, PTPRT, TMEM260, ADAMTS7, TEDC1, ASB13, ATP5IF1, TEX12, MIA3, APLP1, POFUT2, INA, UCK2, HSPA9, SLC16A9, ENPP4, MYBL2, C14orf119, PARPBP,
SLC25A3, PCTP, COX14, DACH2, CHRNA7, CD83, TMEM250, PIK3R4, SPRR1A, NECAP1, ST8SIA4, GARIN5A, KCNK9, HGH1

Low expression (562):
OR4E2, ZBTB37, ITGAL, FRMD6, CYRIA, OR8I2, DSC3, ZNF467, OR51B6, MUC15, HES5, MGST2, ALOX12B, SEC61A1, GKN2, TOM1L1, SCN3A, PLXNC1, BMP2K, MESP1, PFKFB4, RGR, SHISA5, SAXO2, GAL3ST3,
ATP7A, MATCAP1, TRAM1, ZMAT1, SLC66A1, PRR3, TES, TNFRSF18, KIF4A, ZER1, ARL13B, ANPEP, C3orf70, TMOD4, FRAT2, CPED1, SPAG8, PCDHGA10, TMEM100, CTDSP1, RDH5, MOV10, GRXCR1, PTPN2, ACBD7,
FIRRM, ACTRT2, SERPINB9, DLC1, ZSWIM8, RS1, EFCAB9, CD68, MIMS2, SPATA46, TCP11L2, FIZ1, SRGAP1, ZNF613, PHF8, TMEM202, NOC4L, RORB, PER2, COL7A1, FAM107A, PLXNB2, OPN4, TPM3, ZNF22,
SLC22A6, IQCF5, POLR2D, ZNF706, CACNA1G, ID4, OR2C1, LY6D, TICAM2, PCDHGA9, PRKCG, CYP20A1, CCDC82, SLC44A5, FREM1, TAC1, TASOR, MMP14, MYO1H, SPIC, MAOA, SDC3, PIK3R6, KLK10, GAL3ST2,
PPP1R17, LPCAT3, ABCA9, EGFR, CAMK2A, CCDC57, CLK4, SLC44A4, CCK, PPP4R3B, ELK3, DRC5, BTBD9, SARS2, NTN1, GALR3, COMMD7, SRSF11, EYA1, NAT14, SNX24, PCDHGA8, ST14, FRMPD2, GPR26,
DISP3, LOXL4, PCDHGB5, CIC, NR3C1, FUBP1, ZIC1, DPPA2, PITX3, SKI, SLC25A38, SMARCAD1, CSN3, RSPH4A, COCH, TMEM196, MNMIP1, CNBP, SAMD8, METAP2, OR14J1, IL17RA, OR10P1, TNFRSF1A, FKBP10,
ZNF287, BICDL2, CNFN, RIPOR2, SLC4A5, GPR39, RIMS4, DOCK4, CATSPERD, SLC22A3, CYB561, AKR1C4, DDX5, PCDHGB3, HMGN1, SAXO6, HOXA3, B2M, GUF1, CDIN1, THBD, SLC7A11, SASH1, DSCAML1, ARMC3,
TTYH1, SP110, FYRD1, RELN, TRRAP, POPDC1, TNIK, CD300A, APH1B, TSGA10IP, NPY1R, ICOS, FAM131A, SND1, LINGO3, POFUT3, RFC5, KLF5, SMARCA1, EGFL7, ALPK1, MTARC2, LYRM9, B3GNT2, PTPRA,
MMD, PITX2, TMEM121B, FOXG1, COL4A3, PCNX4, SLC46A3, HNRNPA2B1, IFT57, IL23A, STYK1, CSPG4, SAP18, MEI1, ITM2C, NUP88, KCNK18, TCAP, TLR7, CEP295NL, SYNE2, NUMBL, PDLIM5, TTPA, NDP,
JMJD6, STK32B, POP4, SPTB, NCKAP1L, CELF2, SPIN4, XPA, ZP1, MAN2C1, TDRD6, ZMYM1, GRIK3, PKDREJ, GARIN5B, G2E3, TRIM45, USP24, E2F5, CCDC59, FAAP20, PLEK, ZNF43, S1PR3, USP53,
CDC42BPA, SLC68A1, SP4, ZNF408, PLXNA2, FAM220A, TMPRSS11E, DAB2, FBXL3, MPP7, MAP2K1, ATN1, DDR2, ZCCHC24, ERLIN2, FHIP1B, SOX30, CD200R1L, FXYD3, CHRDL1, PRDX6, BCCIP, POLE, LRRN2, SLC17A9,
CPNE2, PDZRN3, SLC38A11, ANKRD23, MGAT5B, TPD52, HS2ST1, TREX2, SDHAF2, TXNL4B, DHTKD1, MED25, TMEM229A, OR1Q1, ZP2, SGMS2, ETV5, FLI1, CA12, LPL, SKA2, ADGRF2P, RFC1, PHKA1, RADX,
CATSPERG, AREG, GPD2, DCLK1, SNAI2, CTXN1, ARHGAP45, GLDC, CCDC17, SYNE1, C1QTNF3, SEPTIN12, LRRC58, PCDHGB7, LUZP2, CDH15, UNK, PTPRZ1, SCRN1, ARHGEF19, PPM1M, XRN2, CD38, CD2AP, CFAP141,
GATA5, ERBIN, RIMS3, RIC1, SCUBE2, PCSK5, CALCRL, STRC, VWA5B1, ATP4B, TMEM221, TUBAL3, TCF4, H2AZ2, XRCC1, GLIPR1L2, SLC37A1, NREP, USP46, NNAT, FBXO6, THBS2, OR7C2, ARPC5L, PCED1B,
SEPTIN5, KY, ARHGEF18, ANO1, F11R, USP28, LUC7L3, HEY2, DNAAF3, KCNMB1, RPL21, POLK, RASD2, ARNT, UNC5D, CFAP44, SCARF1, DCLRE1A, WBP11, SLAMF6, RNFT1, AXIN2, KALRN, SLC31A2, UNC45A,
TM9SF1, ZMYM4, HIC1, HSF1, GPR146, FGF2, VPS45, DIDO1, TCEAL7, PLEKHA5, CENPB, STXBP2, CD300LD, VASH1, SUMO2, ZBTB17, OR4D6, CDCA5, NCKAP5, SUGP2, SQOR, IL9R, GLOD4, CDKL5, UGGT2,
ZNF76, TREM2, NMI, ARGLU1, IGFBP5, NR1I2, ZMYND11, GDF6, QRFPR, PDXP, RGS14, MPP3, KLRG2, MCUR1, FFAR3, ASTN1, OIP5, TSPEAR, NUP35, GNAI1, SLC52A2, LONRF3, PRR29, ABLIM1, PLEC,
MRAS, RIMS2, PODNL1, VSIR, HOXC12, TMEM232, UPK1A, LGALS3, SUZ12, PCDHA1, PCDHA4, MARCHF4, H2AC15, INTS13, CNNM4, SOBP, CNOT3, BRD2, TTC36, SLC35D3, CDK5R1, RRM2, SLC6A13, MFAP3, NCAPH,
PCDHGA4, SOX2, CBLN1, CCR10, CCN1, MOXD1, ANKS4B, PLAGL1, CNOT8, LDHA, JMJD1C, KAT14, ZNF91, RCN1, COL8A2, SSTR1, OPCML, OR3A3, ALPL, TXN2, MPV17L, RPS27L, ITGB2, IL17RE, GPR63,
PTGES3L, TMEM91, IFITM3, TMEM263, ITIH4, USP51, FOXS1, CLRN1, APOLD1, DPYS, SCUBE3, NPTX2, POU2F2, OR9Q1, MTG2, MVP, HS1BP3, MRI1, RTTN, NPL, AMOTL2, PABPN1, PACS1, PQBP1, SLMAP,
TINAGL1, ARL15, UBTD1, KIF11, ATP6V0D2, ACR, DOCK8, MYBPH, LAMC1, ELMO2, KLHL6, CRHR2, XCR1, ACOT2, TRPS1, ACADVL, SPRN, EMILIN1, MRO, KCTD13, HK2, LARP7, PRR15L, P2RX7, THYN1,
RAC2, DKC1, RAB21, SEC14L2, GRIK5, EDARADD, MTCL1, CLEC4A, MFAP5, MCOLN3, MGAT4C, FAM180A, ENAM, CEP63, LUC7L2, HNRNPLL, PPT2, HPGD, NECAB1, CDK2, TEP1, MAP3K14, ZFP37, ZNF729, LAMC3,
PCDHGB2, C5orf52, KCTD16, SLC60A1, NUDT13, NFKBIL1, ATXN7, SYTL4, PTPRO, SMAD2, NGEF, KCNJ9
